dilated cardiomyopathy 1L
Rattus norvegicus, Alliance of Genome Resources disease annotations

A dilated cardiomyopathy that has material basis in mutations in the SGCD gene on chromosome 5q33.2-q33.3.

Identifier: DOID:0110436
Synonyms: CMD1L
Parent terms: is a monogenic disease; is a dilated cardiomyopathy
Evidence codes: IEA electronic annotation

Associated genes (3):
- Sgcd (sarcoglycan, delta): implicated via orthology, IEA based on SGCD (Hsa), Scgδ (Dme), Sgcd (Mmu)
- Sgcg (sarcoglycan, gamma): implicated via orthology, IEA based on Scgδ (Dme)
- Sgcz (sarcoglycan zeta): implicated via orthology, IEA based on Scgδ (Dme)
